Organism: Homo sapiens
Source: MSigDB 2026.2.Hs, GO biological process

Members (7):
EGF IRGM MAPK1 STOX1 TRIM6 UBE2K WNK3

Gene list: GOBP_POSITIVE_REGULATION_OF_PEPTIDYL_THREONINE_PHOSPHORYLATION
positive regulation of peptidyl-threonine phosphorylation
Exact source: GO:0010800
